Organism: Homo sapiens
Source: Enrichr library COVID-19 Related Gene Sets 2021
Set type: gene sets from coronavirus studies: infection signatures, host interactors and screen hits
Resource: https://maayanlab.cloud/covid19/

Genes (461):
TMEM87B HOXA5 CRLF1 SKIL GPAT3 FOXL1 CASP4 SUSD3 CFAP45 STC2 WNK4 NR6A1 CPA4 HR TIPE3 CSPP1 GPR87 ARSI ZPLD1 SMOX SELE STOM MYCT1 KRTAP5-2 TGM3
CKAP4 KCNG1 DRAM1 ELF3 BRD2 TRPV2 ENG MRC1 CD44 DAB2 ZBTB21 ANGPTL4 TTLL8 CXCL2 GTF2IRD1 ATF3 THY1 SPRED1 PHLDA1 CCL2 HFE PIM1 RUNX1 CLMP ADAM32
UVRAG FOSB JUN TFPI SH3RF1 NPC1L1 SPEN MRGPRX2 APOL6 MLKL PCF11 SERPINB2 MALL PCSK9 TOR4A SUCNR1 SGK2 H2BC18 PTGS2 CACTIN PLAUR IL15RA IP6K3 KANSL1 SLC2A3
PER2 CHSY1 CLK1 IRF1 CSRNP1 SQSTM1 SLC1A7 UBASH3B NHS ZBTB17 NBPF19 BMPR1B CD83 AOC3 AEN PDP2 MAFF KCNE4 SH2B3 RLF SRGN OSM PRR5L NFKBIA GPBP1
GBP3 DUSP1 HLA-E IER5 SMIM3 PTBP1 HS3ST3B1 H2BC8 SHMT2 BMP6 IL6 F2RL1 NUAK1 TAP1 ARID4B PLK3 KLF9 SLC2A10 CCDC80 SP140L HAPLN3 LAYN ICAM1 NDRG1 CABP5
CENPL PARP10 STARD13 TMEM200A PTGIS C3AR1 AGO2 SNIP1 AGAP6 KCNH7 TPST1 GREM1 GORAB DKK1 PLAT PLA2G4A NR1D1 PAPPA SNX16 SPRED3 TRAM2 CA9 EPHA2 REL CYP1B1
ARRDC2 FNIP2 TXNDC5 RBBP6 NT5E ANKS4B SERTAD4 SLC16A3 SPINT1 ATL3 HSPA6 AMIGO2 ANKRD33B NR4A1 INHBA MYO10 PTGER2 NBPF10 NR4A3 NCOA7 FAP GPR176 FLCN SELPLG SERPINB8
SPDYA GOLGA7B CXCL8 SPRY4 PIM3 CDH16 SSTR1 NPIPB9 DUSP4 PLOD2 SPOCD1 FJX1 MFSD12 FERMT3 SP100 ARL4C INA DUSP6 NFKB2 CDCP1 PDCD1LG2 TM4SF1 TRAF1 IFI44 MYD88
PDZD2 CARS1 PCDH15 JMJD6 STC1 PTPRN SBNO2 CMPK2 CDKN2B GALNT15 C9 ZNF143 FPR3 SLC2A9 PTAFR SLC25A25 SAMHD1 DCBLD1 OAS1 LDB2 MYRFL ADGRE5 LMO2 OOSP3 BNIP5
LSMEM1 RAB27B MYC BMAL1 TAF4B VEGFC ITGA2 RNMT CA12 IL33R HRH1 CSF1 NPTX2 ETV4 IFI44L SGK1 SNAI1 FAM43A EVA1A IPMK ART4 RFLNA TNFRSF1B MICB OVGP1
PTGES TGFBI LOXL3 TLE1 HES1 BTN3A1 ATP10A MX1 SRPX2 IL33 PDE7A PCK1 ULBP2 SMIM41 AGTR1 SLC2A5 CASS4 PLA2G4C CD14 FNDC11 TFPI2 EMILIN1 HELZ2 LIF OAS2
CCNL1 SLC30A7 OAS3 ACVR1C CREBRF SLC20A1 PIGA FOXN2 TRIM14 PTP4A1 TMEM158 PDK4 BAZ1A OSMR MEDAG PXT1 GRB7 IL1A CXCL1 KCNN1 TMED7-TICAM2 CHD2 NXPE2 DTX3L DOK2
MVP GAL3ST1 NEDD9 ERO1A RFX3 DBP INSYN2B UGCG BCL3 CFAP43 KLF5 IL11 PTX3 SSUH2 SACK1G AMPD2 PPP1R15A ARRDC3 NR4A2 SIX4 DDIT3 TNFAIP3 RGS4 PTPN14 KLF4
ITGA5 ACTBL2 IRF8 SLC19A2 NPIPB6 SOX17 IFRD1 TGIF2-RAB5IF IRAK2 ADCY7 SNAPC1 GRIP2 NFATC2 NRG3 TMEM119 HAS1 PTBP3 RSRC2 CHKA IFIT3 CXCR1 PRKD2 KLF10 SERPINE1 CDH6
HIVEP2 TRIM38 INTS6 RELB FOSL1 SLC35E1 RAPGEF2 GPR180 THBD ITGA4 PRKCD CIART MAP3K8 SLC5A3 TMEM255B BHLHE40 LINS1 KDSR NCF1 ABL2 BIRC3 BICC1 KCNJ6 CTH PMAIP1
CCL7 CPM ASPHD2 BCL6 IRF7 HAS2 TPBG GNG2 NFKBID BHLHE41 CARD6 C1QTNF1 TIGD3 GFPT2 TOX2 PER1 SLC22A3 CRTC2 PPP4R2 IL1R1 TET3 ISG20 PFKFB4 HLF TRIM22
ARHGEF28 PDE10A LTA NBPF14 LOXL2 EGR2 PPM1D PPP1R10 GEM ZBTB2 SLC12A8 CD200R1 GALNT12 TNC SLC43A3 PAPSS2 RB1CC1 GADD45B SLC7A5 HIVEP1 L1CAM ASXL1 FGF7 CLK4 IFNB1
LMAN1 NFKBIZ ZC3H12A TG SPHK1 CD68 DOK5 CDC14A ANXA10 BAAT PYY CXCL3 POFUT2 TLE3 NUAK2 BCAR3 TNFSF4 RARG SOCS3 ZSWIM4 KCNAB1 APLN EMP1 JUNB FOS
ACHE IL1B JMJD1C GDF15 USPL1 CSF2RB LOX CHD1 LIMA1 CRY1 ADARB1

Gene set: 500 genes up-regulated by SARS-CoV-2 in human cardiomyocytes from GSE150392
Study: GSE150392
